microRNA set: formation of anatomical boundary
Species: Homo sapiens
Database: miEAA, miRPathDB GO Biological process mature

microRNAs (1):
hsa-miR-4313
